Relations of Saccharomyces cerevisiae DET1 in curated interaction databases, through Pathway Commons

DET1 interacts with ADH1 (IntAct) [PMID 16429126]; CCR4 (BioGRID) [PMID 29158339]; NAB2 (BioGRID) [PMID 19840948]; SSA1 (BioGRID) [PMID 26217697]; SSA2 (IntAct) [PMID 16429126]; UBR2 (IntAct/BioGRID) [PMID 16554755].